Set: regulation of necrotic cell death
Species: Homo sapiens
Database: Harmonizome dataset GO Biological Process Annotations 2023
Description: Any process that modulates the rate, frequency or extent of necrotic cell death. Necrotic cell death is a cell death process that is morphologically characterized by a gain in cell volume (oncosis), swelling of organelles, plasma membrane rupture and subsequent loss of intracellular contents. (Gene Ontology, GO_0010939)
Link: http://amigo.geneontology.org/amigo/term/GO_0010939
Set type: biological process
Association: gene-biological process associations from curated gene annotations
Measurement: association by literature curation

Genes (9):
- SLC6A13 (solute carrier family 6 member 13)
- HEBP2 (heme binding protein 2)
- ASAH1 (N-acylsphingosine amidohydrolase 1)
- OLFM4 (olfactomedin 4)
- MT3 (metallothionein 3)
- ATG9A (autophagy related 9A)
- RIPK1 (receptor interacting serine/threonine kinase 1)
- SLC6A6 (solute carrier family 6 member 6)
- ATG9B (autophagy related 9B)
